Relations of Homo sapiens ZSCAN9 in MSigDB transcription factor motif sets, through Pathway Commons

ZSCAN9 has its expression controlled by FOXO4.